metal ion transport
Danio rerio, Gene Ontology annotations

The directed movement of metal ions, any metal ion with an electric charge, into, out of or within a cell, or between cells, by means of some agent such as a transporter or pore.

Identifier: GO:0030001
Parent terms: is a monoatomic cation transport
Child terms with annotated genes: transition metal ion transport (45); potassium ion transport (151); sodium ion transport (87); calcium ion transport (144); magnesium ion transport (8)
Aspect: biological process
Further genes annotated only to more specific terms: 376
Evidence codes: IBA biological aspect of ancestor; IEA electronic annotation

Genes annotated directly (1):
- trpm4b.1 (transient receptor potential cation channel, subfamily M, member 4b, tandem duplicate 1): involved in, IBA

Genes annotated directly: involved in, IEA (29):
atp2b1b, kcnj10a, kcnj10b, kcnj15, kcnj1a.1, kcnj1a.2, kcnj1a.3, kcnj1a.4, kcnj1a.6, lrp2a, ndfip1l, ndfip2, slc11a2, slc39a1, slc39a10, slc39a11, slc39a13, slc39a14, slc39a3, slc39a4, slc39a5, slc39a6, slc39a7, slc39a8, slc39a9,
slc41a2a, slc41a2b, slc41a3, trpm7
